Organism: Rattus norvegicus
Source: Gene Ontology annotations
Aspect: biological process
Further genes annotated only to more specific terms: 1353
Evidence codes: IEA electronic annotation

Genes annotated directly: involved in, IEA (30):
Adrb1, Adrb2, Arg2, Bmp4, Cartpt, Cidea, Ifnb1, Inha, Itch, Kat8, Khnyn, Kng1, Kng2, Kng2l1, N4bp1, Nynrin, Ovol2, Ovol3, Pdcd1, Pik3r1, Sema3a, Sema3b, Sema3d, Sema3e, Sema3g,
Svep1, Zc3h12a, Zc3h12b, Zc3h12c, Zc3h12d

GO term: negative regulation of multicellular organismal process
Any process that stops, prevents, or reduces the frequency, rate or extent of an organismal process, the processes pertinent to the function of an organism above the cellular level; includes the integrated processes of tissues and organs.
Identifier: GO:0051241
Synonyms: down regulation of multicellular organismal process; down-regulation of multicellular organismal process; downregulation of multicellular organismal process
Parent terms: is a negative regulation of biological process; is a regulation of multicellular organismal process
Regulates: negatively regulates multicellular organismal process
Child terms with annotated genes: negative regulation of cytokine production (393); negative regulation of tolerance induction (2); negative regulation of glomerular filtration (5); negative regulation of Wnt signaling pathway involved in heart development (1); negative regulation of epithelial cell migration (20); negative regulation of epithelial to mesenchymal transition (58); negative regulation of very-low-density lipoprotein particle remodeling (6); negative regulation of lipoprotein particle clearance (24); negative regulation of muscle hypertrophy (52); negative regulation of muscle adaptation (13); negative regulation of ossification (54); negative regulation of nervous system process (27); negative regulation of heat generation (1); negative regulation of gonadotropin secretion (11); negative regulation of neurotrophin production (1); negative regulation of mammary gland epithelial cell proliferation (7); negative regulation of tissue remodeling (33); negative regulation of plasma lipoprotein oxidation (2); negative regulation of multicellular organism growth (16); negative regulation of hair cycle (1); negative regulation of keratinocyte differentiation (11); negative regulation of vasoconstriction (21); negative regulation of muscle contraction (42); negative regulation of embryonic development (2); negative regulation of photoreceptor cell differentiation (7); negative regulation of organ growth (48); negative regulation of behavior (36); negative regulation of muscle organ development (17); negative regulation of coagulation (46); negative regulation of cell activation (237); negative regulation of corticotropin secretion (1); negative regulation of hair follicle development (6); negative regulation of nervous system development (173); negative regulation of respiratory burst involved in inflammatory response (5); negative regulation of ovulation (1); negative regulation of penile erection (1); negative regulation of digestive system process (21); negative regulation of epithelial cell proliferation involved in prostate gland development (7); negative regulation of cartilage development (33); negative regulation of branching involved in lung morphogenesis (1); negative regulation of adiponectin secretion (5); negative regulation of mucus secretion (6); negative regulation of hepatocyte differentiation (1); negative regulation of mesenchymal cell proliferation involved in ureter development (1); negative regulation of kidney development (3); negative regulation of branching involved in ureteric bud morphogenesis (2); negative regulation of animal organ morphogenesis (3); negative regulation of cold-induced thermogenesis (48); negative regulation of transport across blood-brain barrier (1); negative regulation of amyloid-beta clearance (10); negative regulation of relaxation of muscle (9); negative regulation of trophoblast cell migration (8); negative regulation of lung goblet cell differentiation (2); negative regulation of vasculature development (167); negative regulation of stem cell population maintenance (5); negative regulation of sperm capacitation (1); negative regulation of lens fiber cell differentiation (6); negative regulation of bone development (4); negative regulation of fear response (3); negative regulation of renal phosphate excretion (1)
